Organism: Homo sapiens
Source: ChEA3 tissue library, liver
Content: genes co-expressed with the factor in samples of this tissue

Co-expressed genes (300):
DMP1, LORICRIN, DSPP, LEF1, ISM1, RASL11B, ROBO3, PCSK2, CACNA1I, CDRT15P2, MUCL1, COL11A2, MEPE, APCDD1, KRTAP6-2, AC072052.7, SPRR2D, PANX3, OR7E154P, LAMP5, IBSP, CCNQP3, BNIP3P41, FGF20, RP11-627D16.2,
RP11-304F15.5, SPRR2C, TMSB4XP8, ALX4, LIX1, KLKP1, SPOCK3, RP11-124G5.2, WIF1, LIPI, PTX4, PGM5, CTD-2367A17.1, SOST, BRF2, GABRA4, CHSY1, CLEC4GP1, CIMIP2B, RP1-140J1.4, KLK2, CYP4F34P, RIPPLY2, SMAD6, CELF3,
RP11-375A20.1, AC000041.10, CD8B2, ARHGAP1, AC016727.3, ELN, GEM, RP11-973N13.5, UBTFL8, LRRC3B, AC013403.13, AMBN, WFIKKN2, INSC, CTNNA2, CH17-164J11.1, OGN, GRM3, KLK15, CADPS, RP11-458I4.2, RP11-216M21.4, TMEM132C, RP11-330M2.3, CYP4F35P,
RPS26P2, DCHS2, OPN1LW, GABRA1, AC098831.4, ANTXR1, CTD-3074O7.7, RP11-19N8.3, FIBIN, ATG13, LRRC4C, C1QTNF7, SLC7A8, RAB28P1, VSIG8, CTD-2651B20.2, ASPN, OR7E157P, TXLNB, GAPDHP48, RP11-413E1.2, RP11-788A1.1, LAMC3, CD8B, IFITM5,
ZBTB7C, DEPP1, RP11-216P6.2, RIIAD1, CNR1, CDRT15L2, HRC, WBP1LP7, CTD-2224J9.4, BRINP1, LRRTM1, PNOC, RP11-335L23.2, LHFPL1, ASCL5, CYTH3, PCDHB15, DKK2, MMP20, COX5BP7, ABCC8, PLPP1, DDX24, OBP2B, RP11-374M1.9,
DAZ4, RP11-261B23.1, TWIST1, MYH7B, AC005363.9, GRID2IP, HMGN1P13, IGHV3-29, SYNDIG1, KCNH5, PDZRN3, ECEL1, ETV5, FAM90A20, COPS8P2, STMN4, ASTN1, RP11-887P2.3, DPPA3P1, C11orf96, SEZ6L, LL0XNC01-16G2.1, RXFP3, SPRY1, LYZL2,
NFYC, ATN1, BSNDP2, RP11-290D2.5, ATP5PBP5, CHRNA3, JAM2, TMEM119, ABCD1P3, OR7E136P, RP11-507J18.1, BCL2L2, PHF21A, SMARCE1P5, GXYLT1P2, PHF1, OR10H5, CREB3L1, NXPH3, KDM4E, RP11-54D18.2, LRP4, COL15A1, RP11-597M17.3, CCDC178,
SGCG, KRT28, CSMD2, RP5-1115A15.2, RP11-1037D22.1, RP11-111F16.2, SDHDP6, CKMT2, FNDC1, AMD1P1, RP11-1315F8.2, SORCS3, RP11-479A21.1, ZNF514, TSPAN5, ALDH1A3, AC007560.1, LRRC74A, METTL16, EXOSC3P2, RP11-168A11.4, RP11-211N8.6, CFAP144, MSANTD2, LELP1,
RPL12P30, ECEL1P1, RFTN2, SYNPO2, EDN3, CHST1, DLX5, AJAP1, VIT, ATF4, NR2E1, FGF3, KRTAP6-3, SMCO2, RP11-803B1.3, FAM27B, RP11-215A19.2, RP11-612J15.3, GLI1, RP11-8L8.1, PAFAH1B1, HTR1F, YWHAE, KLF9, TMEFF2,
UNC5C, MAP6, MXRA8, IGFBP7, RNF10P1, RP11-4K3__A.3, PRSS56, KRT31, ST8SIA2, COX4I2, UAP1L1, IRAG1, DRC11, BGN, MADD, NKX6-1, AC079781.7, RP4-713B5.2, UCP3, ADARB1, COL6A4P2, GABPB1, SP6, CALN1, NTMT2,
KLK4, CABP1, DDX17, CACNA1S, MAN1B1, RP11-611L7.2, LRRC10B, RP11-137L10.5, RP4-614C10.1, ABR, COLEC11, GRIA1, HIC1, AC011816.1, FAM90A11, FGF22, GPC4, KAZN, RP11-298I3.5, AC016700.6, TAF9P3, PTPRZ1, RPL36P19, FGF9, CSNK1E,
GDNF, RBFOX1, NPIPA5, TARS3, CYSLTR2, ZNF12, PHF10, KHDRBS3, RP3-389A20.5, NKAIN4, SPMIP5, EIF3L, OSBPL6, ATP1A2, PLCB4, JAKMIP3, ZFAND5, GABRA3, ATP6V1G2, C2CD2, ECRG4, HECA, AC074141.1, ABCA11P, RIMS3

Transcription factor: SP7 (Sp7 transcription factor)
